Cell type: Mononuclear phagocytic cell, Undefined
Species: Mus musculus
Database: CellMarker 2.0
Papers: Single Cell RNA Sequencing Identifies a Unique Inflammatory Macrophage Subset as a Druggable Target for Alleviating Acute Kidney Injury. Advanced science (Weinheim, Baden-Wurttemberg, Germany) 2022 (PMID 35112806)
Tissue: Undefined
Condition: normal

Marker genes (6):
- Adgre1 (adhesion G protein-coupled receptor E1): experiment (PMID 35112806)
- Cx3cr1 (C-X3-C motif chemokine receptor 1): experiment (PMID 35112806)
- Cd68 (CD68 antigen): experiment (PMID 35112806)
- Itgax (integrin alpha X): experiment (PMID 35112806)
- Cd209a (CD209a antigen): experiment (PMID 35112806)
- Clec9a (C-type lectin domain family 9, member a): experiment (PMID 35112806)
